Organism: Bos taurus
Source: Gene Ontology annotations
Aspect: cellular component
Evidence codes: IBA biological aspect of ancestor

Genes annotated directly (1):
- TRAPPC5 (trafficking protein particle complex subunit 5): part of, IBA

GO term: TRAPPI protein complex
A complex that tethers COPII vesicles at ER-Golgi intermediate compartment. Its role in this part of the vesicular transport may start at the ER exit sites. Binds to a component of the COPII coat. In yeast it includes the following subunits: Bet3 (as homodimer), Bet5, Trs20, Trs23, Trs31, Trs33 which are regarded as the core subunits of all TRAPP complexes in yeast.
Identifier: GO:1990070
Synonyms: TRAPP core complex
Parent terms: is a TRAPP complex; part of endoplasmic reticulum-Golgi intermediate compartment
